MAFF (MAF bZIP transcription factor F)
Homo sapiens, ChEA3 tissue library, all tissues

Content: genes co-expressed with the factor in samples of this tissue

Co-expressed genes (300):
PRRG3, NEUROD2, GMFB, KCNJ2, RPS6KA6, NPM1P40, FGF23, KCNJ3, GPR85, ZNF302, RPL24, RAB12, SPG7, STAG2, SINHCAFP3, RP11-325O24.5, AC073055.2, RP11-7F17.1, LCMT2, RP11-38O23.4, RP11-113I24.1, RP4-569D19.5, PSG2, CT45A2, CHST5,
PDGFA, ATAD3C, MT2A, LRRC69, S100A2, SHOX, SNX22, RPL26L1, RP11-588L15.1, RPSAP48, AHDC1, WT1, LPAR4, CT45A5, SENP2, NEDD4L, CNNM2, PLEKHA3, Z97634.3, CT45A3, MARVELD2, RPL35, ZNF688, USP8, BTBD7P1,
ELOC, SDC3, HNRNPA1P54, CACNA1D, DCUN1D3, EYA1, RP11-93O17.2, MTCO1P40, IRF2BPL, RPL24P2, UGT1A8, MMACHC, PPARA, LIPH, GON4L, RPL36A-HNRNPH2, NOL7, TXN, MTHFD2P1, KLLN, AC006509.7, UBTFL9, LRAT, BMPR1B, TMEM26,
AC016708.2, ZNF26, AC006116.14, NDUFV3, HMGN1P14, TXNDC17, CD47, MAGEB3, NEDD9, CPEB1, ZNHIT1, COX17, MATR3, RP11-44M6.3, RPLP0P2, GATA4, CTB-63M22.1, EMX2, ZC3H8, OXA1L, ZNF268, RRN3P3, NABP1, GBP1P1, PCDH9,
SLITRK5, HNRNPA1P40, HYPK, GDPGP1, TNFSF13B, NDUFB9, ZNF414, FOXP1, MRPL57, SLC25A48, HEPACAM, WNT3, ATP5F1E, MIX23, GPM6A, FGF8, PCDHB1, TIMM50, SULT1A1, LMOD3, RBX1, ALG14, RNF215, GJD2, TSLIG1,
ARID3A, NMD3, SLC2A4, RP13-93L13.2, RP11-139K1.2, SPATA17, RP11-466F5.3, RPL3P4, ATP5F1A, CACNA1A, NEK8, ZNG1C, BTN3A2, NTNG1, HTATSF1P1, INHA, TIMM44, PAQR7, RPL21P107, SLC60A2P1, DPPA4, AMHR2, RPLP1, BPNT1, RAD54L2,
ACOT13, HSPA4, TPH1, MLLT3, NDUFC2-KCTD14, TPRKB, CKLF-CMTM1, MRPL33, DNMT3A, COXFA4L3, QRFPR, RP11-43P5.1, KCNJ15, RPS27AP2, FAM184B, GAL3ST4, CKS1B, DNASE1, SLITRK4, RP11-283C24.2, ZNG1E, RP11-1035H13.3, LRRC37A, FGF18, SUSD3,
RP11-155G14.1, AC022153.1, RP11-179A10.2, ZNF90, MICOS10, HSFX2, CACNG2, LTO1, EEF1A1P31, MGST3, PGBD4, LSM5, SRRM1, FBXL18, RP11-706O15.8, BCDIN3D, SAG, MRPL47, SERPINA5, YIPF4, UQCR10, APOBEC3D, AL513523.1, AL513523.2, MRPS17,
RPL21P126, S1PR2, PTGIR, RPS21, RMND5B, ZNRF1, RPL3P13, RPL32, RSKR, HS3ST1, ZNF121, RPL35A, CIMIP2A, PRICKLE4, ZNF333, SCAND2P, PPIAL4G, SEC61G, KAT7, RP11-691N7.6, NOG, RP11-448G4.2, RPL17-C18orf32, PARD6B, COA8,
CTD-2207O23.10, CCNI2, CACYBPP2, STK33P1, ATP5PF, ZNF397, RP5-994D16.11, RP11-473P24.2, GTF2H5, RP11-354K4.1, GTF2IP13, SELENOK, LIN52, AC007365.4, VN1R51P, FAM124A, MAVS, RP11-452N17.1, GPR35, RP11-24B13.2, CLIC4P1, SIX3, ARHGEF26, ZBTB46, PLD5,
SPATA4, RP11-486A14.1, RNF168, LACTB2, RPL19, VRK3, CELF5, NDUFA7, CSF2RA, AF277315.13, PPM1N, TRAPPC2B, ECI1, CLEC18B, RPS3AP46, AP1M1, RPL6P25, LSM3, ARMCX7P, METTL2A, RPL26, SIX2, RP5-928E24.4, ARHGEF33, RP11-154D6.2,
RPGRIP1L, RPL34, MRPS23, CENPS, RPS23P2, PGM5P2, CENATAC, TRIM72, AP5S1, RNF122, FAM227B, NEGR1, TTC7B, LAMTOR5, RPL39L, CTC-260F20.3, CMB9-22P13.1, CTD-2218G20.1, LRTM1, RPGRIP1, CEP41, TMA7, TMOD3, TTC39C, SCLY
